Disease: familial dysautonomia
Species: Homo sapiens
Database: Rat Genome Database disease ontology annotations
Description: A hereditary sensory and autonomic neuropathy characterized by progressive degeneration of sensory and autonomic neurons with congenital or neonatal onset resulting in impaired pain and temperature perception and profound dysautonomia that has material basis in homozygous or compound heterozygous mutation in the ELP1 gene on chromosome 9q31. Common signs and symptoms include gastrointestinal dysfunction with vomiting crises, recurrent aspiration pneumonia, altered sensitivity to pain and temperature, extreme blood pressure variability with postural hypotension, hypotonia, decreased or absent deep tendon reflexes, decreased taste and absence of fungiform papillae of the tongue, alacrima, and early or sudden death.
Identifier: DOID:11589
Synonyms: dominant hereditary sensory neuropathy, type 3; dominant hereditary sensory neuropathy, type III; DYS; familial autonomic nervous dysfunction; FD; hereditary and autonomic neuropathy, type III
Parent terms: is a hereditary sensory and autonomic neuropathy; is a autosomal recessive disease; is a syndrome; is a Primary Dysautonomias
Evidence codes: EXP inferred from experiment; IAGP association of genotype and phenotype; ISS sequence or structural similarity

Genes annotated directly (1):
- ELP1 (elongator acetyltransferase complex subunit 1): EXP from CTD; IAGP from ClinVar; IAGP from OMIM; 10 more
